# cataract 22 multiple types

Organism: Xenopus laevis
Source: Alliance of Genome Resources disease annotations
Evidence codes: IEA electronic annotation

A cataract that has material basis in heterozygous or homozygous mutation in the beta-B3 crystallin gene (CRYBB3) on chromosome 22q11.

Associated genes (2):
- crybb3.L (crystallin beta B3 L homeolog): implicated via orthology, IEA based on CRYBB3 (Hsa)
- crybb3.S (crystallin beta B3 S homeolog): implicated via orthology, IEA based on CRYBB3 (Hsa)

Identifier: DOID:0110268
Synonyms: Cataract, Congenital Nuclear, Autosomal Recessive 2; CATCN2; CRYBB3-RELATED DISORDER; CTRCT22
Parent terms: is a autosomal dominant disease; is a autosomal recessive disease; is a cataract; is a Hereditary Eye Diseases
